Organism: Canis lupus familiaris
Source: Gene Ontology annotations
Aspect: molecular function
Evidence codes: IEA electronic annotation

Genes annotated directly (1):
- NHERF1 (NHERF family PDZ scaffold protein 1): enables, IEA

GO term: type 3 metabotropic glutamate receptor binding
Binding to a type 3 metabotropic glutamate receptor.
Identifier: GO:0031800
Parent terms: is a G protein-coupled glutamate receptor binding
